PMC3470785-NIHMS377161-supplement-3.pdf-325-ZNF575 ZNF575
Homo sapiens, Enrichr library Rummagene transcription factors

Study: PMC3470785
Set type: gene sets mined from supplementary tables of open-access papers
Resource: https://rummagene.com/

Genes (54):
- ABHD6 (abhydrolase domain containing 6, acylglycerol lipase)
- ADSL (adenylosuccinate lyase)
- AGO2 (argonaute RISC catalytic component 2)
- APH1B (aph-1B gamma-secretase subunit)
- ARMC1 (armadillo repeat containing 1)
- CDC123 (cell division cycle 123)
- CDK8 (cyclin dependent kinase 8)
- CEACAM1 (CEA cell adhesion molecule 1)
- CEACAM5 (CEA cell adhesion molecule 5)
- CEACAM6 (CEA cell adhesion molecule 6)
- CEACAM7 (CEA cell adhesion molecule 7)
- CPA3 (carboxypeptidase A3)
- CWF19L2 (CWF19 like cell cycle control factor 2)
- CXXC1 (CXXC finger protein 1)
- DOCK1 (dedicator of cytokinesis 1)
- FKBP1B (FKBP prolyl isomerase 1B)
- GATA4 (GATA binding protein 4)
- GBP1 (guanylate binding protein 1)
- GBP2 (guanylate binding protein 2)
- GBP3 (guanylate binding protein 3)
- GGT1 (gamma-glutamyltransferase 1)
- GGT2P (gamma-glutamyltransferase 2, pseudogene)
- GGT3P (gamma-glutamyltransferase 3 pseudogene)
- GGTLC1 (gamma-glutamyltransferase light chain 1)
- GGTLC2 (gamma-glutamyltransferase light chain 2)
- GGTLC3 (gamma-glutamyltransferase light chain family member 3)
- GRPR (gastrin releasing peptide receptor)
- KCNK4 (potassium two pore domain channel subfamily K member 4)
- LGR5 (leucine rich repeat containing G protein-coupled receptor 5)
- MEA1 (male-enhanced antigen 1)
- MFF (mitochondrial fission factor)
- NHLRC2 (NHL repeat containing 2)
- OR5P2 (olfactory receptor family 5 subfamily P member 2)
- PANK3 (pantothenate kinase 3)
- PMAIP1 (phorbol-12-myristate-13-acetate-induced protein 1)
- PRADC1 (protease associated domain containing 1)
- PRKCH (protein kinase C eta)
- PSG1 (pregnancy specific beta-1-glycoprotein 1)
- PSG3 (pregnancy specific beta-1-glycoprotein 3)
- PSG4 (pregnancy specific beta-1-glycoprotein 4)
- PSG6 (pregnancy specific beta-1-glycoprotein 6)
- PSG7 (pregnancy specific beta-1-glycoprotein 7)
- PSG8 (pregnancy specific beta-1-glycoprotein 8)
- PSG9 (pregnancy specific beta-1-glycoprotein 9)
- RB1 (RB transcriptional corepressor 1)
- RBL2 (RB transcriptional corepressor like 2)
- RNF170 (ring finger protein 170)
- RPP38 (ribonuclease P/MRP subunit p38)
- SC5D (sterol-C5-desaturase)
- SFRP1 (secreted frizzled related protein 1)
- SOS1 (SOS Ras/Rac guanine nucleotide exchange factor 1)
- SUPV3L1 (Suv3 like RNA helicase)
- TUBA8 (tubulin alpha 8)
- WDR6 (WD repeat domain 6)
